Transcription factor: ZNF732 (zinc finger protein 732)
Species: Homo sapiens
Database: ChEA3 tissue library, adipose
Content: genes co-expressed with the factor in samples of this tissue

Co-expressed genes (300):
ZNF367 CDK1 TYMS CENPM MCM4 PTTG1 RAD54L NUSAP1 DTL CENPU PBK UBE2T E2F1 TROAP CDT1 KIF11 TCF19 E2F8 MYBL2 MELK ATAD2 CEP55 PLK4 FOXM1 HMMR
UBE2C RAD51 CCNB2 GTSE1 MCM2 HOXD11 DEPDC1 ASF1B CKAP2L PRC1 CDCA8 NCAPD2 SMC4 KIF23 RIBC2 ZWINT KIF2C MKI67 RP11-57B24.1 TTK ZNF887P BUB1 HASPIN KIFC1 RAD51AP1
FBXO5 KIF15 ORC1 CENPA SACK1D SKA3 HOXD10 POLE2 NUF2 PLK1 FANCI KIF18A RRM2 CENPK CDC6 NEK2 SPAG5 NEIL3 TPX2 RP11-564D11.3 CDC20 KPNA2 PIMREG SMIM45 WDHD1
CCNA2 CKAP2 TFDP1 PRR11 CENPE AURKA ANLN NCAPG TK1 RMI2 CCNE2 ANKRD2 RUMY3 KIF20B CENPF MCM6 GBX2 TP73 TRIP13 GINS2 C18orf54 FANCA GAPDH RP11-381E24.1 CDCA7
TOP2A KIF4A RFC5 PKMYT1 DLK2 TACC3 TAF7L CDC25A ACTB HJURP DIAPH3 CDCA5 GPR19 CENPO KIF14 CKS2 ELOVL2 FOXL2 RMI1 MTFR2 FSTL1 ZWILCH BLM HS3ST6 ZNF488
TEX15 CDC45 CAPSL RUMY2 CSE1L PARPBP LMNB1 AC243687.1 EME1 H2AZ1 DLGAP5 CAB39P1 ERCC6L DDIAS HNRNPAB RHEBL1 CDC25C CTD-2116N17.1 SHCBP1 DEK RHBDL3 MCM10 KIF20A HNRNPF MCM5
HPRT1 RBBP8 RAD54B USP43 CIP2A CDK2 POLA2 ECT2 TUBBP8 TICRR CTPS1 HDGF ARHGAP11A ERFE PSRC1 GMPS TEDC2 CENPS-CORT POC1A ARF6 WRAP53 UBA52P6 CENPH HMSD CDCA4
ACTG1 CDCA2 YWHAQ CDC7 SMC2 SUSD3 PDIA3 DEPDC1B TOP1 BUB1B ESPL1 LMNB2 ENO2 PPM1J PERM1 TEAD4 MND1 RACGAP1 GANAB FOXE1 C1QL4 ZDHHC13 PIP5K1A PRIM1 FAM120A
ZNF849P HMGXB4 UBQLN2 RP11-611L7.2 ALG1L7P HNRNPK DNMT1 NTF4 MAD2L1 ZNF730 AC006011.4 RRM1 DBF4 MSH2 KNSTRN WDR54 TMSB15A ABHD17C KIF18B RUMY4 RFC2 PRRC2A EXO1 RPL29P19 ABCG4
ACOT7 STMN1 RAB15 NRM SLC35E1P1 RP1-85D24.1 KDELR2 GOLM1 ITM2C SLBP CIT TMPO NCAPD3 HPDL ACRV1 ADORA2B NCAPG2 HMGB3 KCNS1 ASPM CDCA7L SPDL1 TUBA1B JPT2 KNL1
KIF24 PPP2CA CCNB1 FEN1 AC109631.1 CAMK2N2 KCTD17 CDKN3 CLXN CAMK2N1 ATP5MC1P4 APOBEC3C INCENP SYNCRIP UBE2S MICB CMTM1 RBL1 WNK4 POLQ PCNA TIMELESS GPR87 BRIP1 SERBP1
TUBA1C BTG4 CNOT6 NPPB NIPAL4 FANCG GMNN CBX1 RELL2 LIG1 MASTL LRRC59 CCNK PTBP1 MB21D2 NKRF CTC-756D1.1 C21orf58 ATP2A2 LRRC14B HELLS GOT2 TMEM171 MIS18A PPP2R5E
